Gene set: cardiorespiratory
Species: Homo sapiens
Database: Harmonizome dataset GeneRIF Biological Term Annotations
Set type: biological term
Association: gene-biological term associations from literature-supported statements describing functions of genes
Measurement: association by literature curation

Genes (16):
FNDC5 TNF FABP2 HMOX1 MTHFR PPARG NOS3 PPARD CRP MSTN ADRB3 FGF21 EDN1 UCP3 BDNF IL6
